# PMC3001241__F2

Organism: Homo sapiens
Source: Harmonizome dataset PFOCR Pathway Figure Associations 2023
Set type: pathway

Toll-like receptor signaling pathways containing P (Pathway Figure Optical Character Recognition, )

Genes (24):
TOLLIP, CASP8, TLR3, CD14, TLR6, TRAF3, IRAK4, TAB1, RAC1, CD80, LBP, TIRAP, CD86, TRAF6, TLR9, IRF3, IRF5, TAB2, KY, MYD88, TLR4, FADD, TLR2, CD40

Study: PMC3001241
Link: https://pfocr.wikipathways.org/figures/PMC3001241__F2.html
